Relations of Homo sapiens ARHGAP11A in MSigDB transcription factor motif sets, through Pathway Commons

ARHGAP11A has its expression controlled by E2F1; E2F4; RB1; TFDP1; TFDP2.